Organism: Homo sapiens
Source: Enrichr library Rare Diseases AutoRIF Gene Lists
Set type: genes associated with a disease
Resource: https://amp.pharm.mssm.edu/geneshot/

Genes (111):
MPG, CHAT, APOE, TTPA, UBC, COL4A1, CD34, MAPT, CD74, DLG4, ARC, HEBP1, POLE, CAD, GFAP, MTOR, HP, BACE1, MIF, NOS3, GRN, PTGS2, CDA, PSEN2, MARCO,
BAX, FAS, CGA, ANG, AVP, NPS, IL6, CHIA, CST3, VEGFA, TLE5, ICAM1, CXCR4, CLU, PRKN, CA2, PSEN1, TAT, ACE, TG, IVD, PDGFRB, CRP, REN, NOTCH1,
MBP, NOTCH4, VWF, NUCLEOLIN, INHA, GAN, APOB, JAG1, TNF, CBS, EGFR, FUS, MAK, KY, EGF, APP, CA3, NOTCH3, GLA, VIP, STAM, CA1, CD4, ECD, SCD,
HBA1, BDNF, CASP3, SIRT1, AHR, RHO, KIT, SYP, CD68, EIF2B2, IDE, HMOX1, NFE2L2, MLC1, IL10, DBP, AGT, CIT, TRPM2, PSD, SRI, HTRA1, PRNP, MOK, TGFB1,
S100B, IVL, TF, ASL, PON1, MTHFR, GAL, NGF, MSC, MMP9, BAD

Gene set: Binswanger's disease
